Organism: Gallus gallus
Source: Gene Ontology annotations
Aspect: biological process
Evidence codes: IEA electronic annotation

Genes annotated directly (1):
- STX11 (syntaxin 11): involved in, IEA

GO term: cytotoxic T cell degranulation
The regulated exocytosis of secretory granules containing preformed mediators such as perforin and granzymes by a cytotoxic T cell.
Identifier: GO:0043316
Synonyms: cytotoxic T cell granule exocytosis; cytotoxic T lymphocyte degranulation; cytotoxic T lymphocyte granule exocytosis; cytotoxic T-cell degranulation; cytotoxic T-cell granule exocytosis; cytotoxic T-lymphocyte degranulation
Parent terms: is a leukocyte degranulation; part of T cell mediated cytotoxicity; part of T cell activation involved in immune response
